Gene set: span
Species: Homo sapiens
Database: Harmonizome dataset GeneRIF Biological Term Annotations
Set type: biological term
Association: gene-biological term associations from literature-supported statements describing functions of genes
Measurement: association by literature curation

Genes (83):
- ABCD1 (ATP binding cassette subfamily D member 1)
- ACE (angiotensin I converting enzyme)
- ACTN3 (actinin alpha 3)
- ADAMTS13 (ADAM metallopeptidase with thrombospondin type 1 motif 13)
- ADIPOQ (adiponectin, C1Q and collagen domain containing)
- APOE (apolipoprotein E)
- BAX (BCL2 associated X, apoptosis regulator)
- BCR (BCR activator of RhoGEF and GTPase)
- BDKRB2 (bradykinin receptor B2)
- BDNF (brain derived neurotrophic factor)
- BECN1 (beclin 1)
- BMI1 (BMI1 proto-oncogene, polycomb ring finger)
- CACNA2D2 (calcium voltage-gated channel auxiliary subunit alpha2delta 2)
- CASP3 (caspase 3)
- CCN2 (cellular communication network factor 2)
- CD47 (CD47 molecule)
- CDK4 (cyclin dependent kinase 4)
- CDKN2A (cyclin dependent kinase inhibitor 2A)
- CETP (cholesteryl ester transfer protein)
- CLCN7 (Cl-/H+ antiporter 7)
- CST3 (cystatin C)
- CYS1 (cystin 1)
- DRD4 (dopamine receptor D4)
- ENDOG (endonuclease G)
- FGF23 (fibroblast growth factor 23)
- FOXO1 (forkhead box O1)
- GGCT (gamma-glutamylcyclotransferase)
- GH1 (growth hormone 1)
- GRHL2 (grainyhead like transcription factor 2)
- HBA1 (hemoglobin subunit alpha 1)
- HDAC1 (histone deacetylase 1)
- HDAC2 (histone deacetylase 2)
- HIF1A (hypoxia inducible factor 1 subunit alpha)
- HSF1 (heat shock transcription factor 1)
- HSPA5 (heat shock protein family A (Hsp70) member 5)
- HTR2A (5-hydroxytryptamine receptor 2A)
- IGF1 (insulin like growth factor 1)
- IL15 (interleukin 15)
- IL4 (interleukin 4)
- INS (insulin)
- ITGAM (integrin subunit alpha M)
- ITGB2 (integrin subunit beta 2)
- KCNE1 (potassium voltage-gated channel subfamily E regulatory subunit 1)
- KIT (KIT proto-oncogene, receptor tyrosine kinase)
- KL (klotho)
- LGALS3 (galectin 3)
- MAPT (microtubule associated protein tau)
- MET (MET proto-oncogene, receptor tyrosine kinase)
- MRE11 (MRE11 double strand break repair nuclease)
- MRLN (myoregulin)
- MTOR (mechanistic target of rapamycin kinase)
- NDRG2 (NDRG family member 2)
- NFKB1 (nuclear factor kappa B subunit 1)
- NFKB2 (nuclear factor kappa B subunit 2)
- NFKBIA (NFKB inhibitor alpha)
- NTF3 (neurotrophin 3)
- NTRK3 (neurotrophic receptor tyrosine kinase 3)
- OSTM1 (osteoclastogenesis associated transmembrane protein 1)
- PCSK1 (proprotein convertase subtilisin/kexin type 1)
- PDK2 (pyruvate dehydrogenase kinase 2)
- PER1 (period circadian regulator 1)
- PIGT (phosphatidylinositol glycan anchor biosynthesis class T)
- PRKCD (protein kinase C delta)
- PRPF19 (pre-mRNA processing factor 19)
- SEMA4D (semaphorin 4D)
- SHC1 (SHC adaptor protein 1)
- SIPA1L1 (signal induced proliferation associated 1 like 1)
- SIRPA (signal regulatory protein alpha)
- SIRT1 (sirtuin 1)
- SOD1 (superoxide dismutase 1)
- SPTB (spectrin beta, erythrocytic)
- SRFBP1 (serum response factor binding protein 1)
- ST8SIA1 (ST8 alpha-N-acetyl-neuraminide alpha-2,8-sialyltransferase 1)
- TERT (telomerase reverse transcriptase)
- TP53 (tumor protein p53)
- TTR (transthyretin)
- TXNIP (thioredoxin interacting protein)
- UBE3A (ubiquitin protein ligase E3A)
- UCP2 (uncoupling protein 2)
- VDR (vitamin D receptor)
- VEGFA (vascular endothelial growth factor A)
- VWF (von Willebrand factor)
- XRCC6 (X-ray repair cross complementing 6)
